Organism: Homo sapiens
Source: Harmonizome dataset HMDB Metabolites of Enzymes
Set type: metabolite
Association: protein-metabolite associations by manual literature curation
Measurement: association by literature curation

Genes (77):
- LPCAT2 (lysophosphatidylcholine acyltransferase 2)
- PLA2G4D (phospholipase A2 group IVD)
- ATP8B1 (ATPase phospholipid transporting 8B1)
- PEBP4 (phosphatidylethanolamine binding protein 4)
- PLTP (phospholipid transfer protein)
- PCTP (phosphatidylcholine transfer protein)
- PLA2G2D (phospholipase A2 group IID)
- PLA2G5 (phospholipase A2 group V)
- ATP10A (ATPase phospholipid transporting 10A (putative))
- PLCD3 (phospholipase C delta 3)
- PLA2G12B (phospholipase A2 group XIIB)
- LYPLA1 (lysophospholipase 1)
- PEBP1 (phosphatidylethanolamine binding protein 1)
- PLD6 (phospholipase D family member 6)
- CHPT1 (choline phosphotransferase 1)
- ATP8B4 (ATPase phospholipid transporting 8B4 (putative))
- PITPNB (phosphatidylinositol transfer protein beta)
- PLA2G6 (phospholipase A2 group VI)
- ABCB4 (ATP binding cassette subfamily B member 4)
- PITPNA (phosphatidylinositol transfer protein alpha)
- PLA2G4C (phospholipase A2 group IVC)
- ATP11A (ATPase phospholipid transporting 11A)
- PLA2G3 (phospholipase A2 group III)
- PCYT1A (phosphate cytidylyltransferase 1A, choline)
- PLD3 (phospholipase D family member 3)
- PLD4 (phospholipase D family member 4)
- PITPNM1 (phosphatidylinositol transfer protein membrane associated 1)
- APOA5 (apolipoprotein A5)
- PLSCR2 (phospholipid scramblase 2)
- PLSCR5 (phospholipid scramblase family member 5)
- PTDSS1 (phosphatidylserine synthase 1)
- BDH1 (3-hydroxybutyrate dehydrogenase 1)
- PLA2G4E (phospholipase A2 group IVE)
- LYPLA2 (lysophospholipase 2)
- PLSCR1 (phospholipid scramblase 1)
- ATP10B (ATPase phospholipid transporting 10B (putative))
- PLD1 (phospholipase D1)
- PLA2G2C (phospholipase A2 group IIC)
- LPCAT1 (lysophosphatidylcholine acyltransferase 1)
- PLA2G2F (phospholipase A2 group IIF)
- PLSCR4 (phospholipid scramblase 4)
- LRAT (lecithin retinol acyltransferase)
- LCAT (lecithin-cholesterol acyltransferase)
- ARFGAP1 (ARF GTPase activating protein 1)
- PLA2G12A (phospholipase A2 group XIIA)
- PLA2G15 (phospholipase A2 group XV)
- SGMS2 (sphingomyelin synthase 2)
- PLA2G2E (phospholipase A2 group IIE)
- ATP8A2 (ATPase phospholipid transporting 8A2)
- ATP11B (ATPase phospholipid transporting 11B (putative))
- CHKA (choline kinase alpha)
- PITPNM3 (PITPNM family member 3)
- ATP8B2 (ATPase phospholipid transporting 8B2)
- PLA2G10 (phospholipase A2 group X)
- PLA2G4A (phospholipase A2 group IVA)
- PEMT (phosphatidylethanolamine N-methyltransferase)
- ATP11C (ATPase phospholipid transporting 11C (ATP11C blood group))
- LPCAT3 (lysophosphatidylcholine acyltransferase 3)
- ATP10D (ATPase phospholipid transporting 10D (putative))
- PLD2 (phospholipase D2)
- PITPNM2 (phosphatidylinositol transfer protein membrane associated 2)
- PLA2G2A (phospholipase A2 group IIA)
- CLC (Charcot-Leyden crystal galectin)
- PLA2G4B (phospholipase A2 group IVB)
- SCGB1A1 (secretoglobin family 1A member 1)
- PNPLA6 (patatin like domain 6, lysophospholipase)
- CEPT1 (choline/ethanolamine phosphotransferase 1)
- ATP9A (ATPase phospholipid transporting 9A)
- PLA2G1B (phospholipase A2 group IB)
- ATP8A1 (ATPase phospholipid transporting 8A1)
- MOGAT2 (monoacylglycerol O-acyltransferase 2)
- PLSCR3 (phospholipid scramblase 3)
- PCYT1B (phosphate cytidylyltransferase 1B, choline)
- ATP8B3 (ATPase phospholipid transporting 8B3)
- PLA2G4F (phospholipase A2 group IVF)
- SGMS1 (sphingomyelin synthase 1)
- PLB1 (phospholipase B1)

Gene set: PC(18:1(11Z)/20:2(11Z,14Z))
Link: http://www.hmdb.ca/metabolites/HMDB08078
